Set: erythrocytosis
Species: Homo sapiens
Database: Harmonizome dataset GeneRIF Biological Term Annotations
Set type: biological term
Association: gene-biological term associations from literature-supported statements describing functions of genes
Measurement: association by literature curation

Genes (15):
- ACE (angiotensin I converting enzyme)
- CD177 (CD177 molecule)
- CSF3 (colony stimulating factor 3)
- EGLN1 (egl-9 family hypoxia inducible factor 1)
- EPAS1 (endothelial PAS domain protein 1)
- EPO (erythropoietin)
- EPOR (erythropoietin receptor)
- HBA1 (hemoglobin subunit alpha 1)
- HBB (hemoglobin subunit beta)
- HIF1A (hypoxia inducible factor 1 subunit alpha)
- IGF1 (insulin like growth factor 1)
- JAK2 (Janus kinase 2)
- MPL (MPL proto-oncogene, thrombopoietin receptor)
- NR3C1 (nuclear receptor subfamily 3 group C member 1)
- SH2B3 (SH2B adaptor protein 3)
